Organism: Drosophila melanogaster
Source: FlyBase phenotype annotations (phenotypic class, or the anatomical structure affected)

Genes whose perturbation gives this phenotype (1):
- Dscam1 (Down syndrome cell adhesion molecule 1): Dscam1<unspecified> (somatic clone) PMID:16474389

Phenotype: neuroblast BLV
Neuroblast that is located medially adjacent to the outer optic anlage in the larval stage (Pereanu and Hartenstein, 2006). Its lineages remain lateral relative to the central brain into the adult stage, although some shift dorsally or anteriorly (Lovick et al., 2013).
Identifier: FBbt:00100750
Synonyms: basolateral ventral neuroblast
Parent terms: is a procephalic neuroblast
